ZXDC (ZXD family zinc finger C) (part 1 of 2)
Homo sapiens, GTRD 20.06

Method: at least one ChIP-seq meta-cluster of the factor in the promoter, -1000 to +100 bp from the transcription start site

Bound genes (5088):
AAGAB, AAK1, AAMP, AAR2, AARS2, AASDH, AATBC, ABCA10, ABCA11P, ABCA12, ABCA15P, ABCA3, ABCB7, ABCB8, ABCB9, ABCC1, ABCC11, ABCC3, ABCC5-AS1, ABCD3, ABCD4, ABHD11, ABHD12, ABHD16A, ABHD17B,
ABHD17C, ABHD18, ABHD2, ABHD8, ABI1, ABR, ABT1, AC002310.4, AC004053.1, AC004069.1, AC004160.1, AC004231.3, AC004241.4, AC004803.1, AC004895.1, AC005072.1, AC005332.1, AC005342.1, AC005696.1, AC005703.1, AC005746.2, AC005920.1, AC005972.1, AC005972.3, AC007250.1,
AC007686.3, AC007849.1, AC008250.2, AC008572.1, AC008663.1, AC008686.1, AC008735.2, AC008763.1, AC008764.5, AC008764.6, AC008957.3, AC008966.2, AC009088.3, AC009093.4, AC009097.4, AC009126.1, AC009133.4, AC009522.1, AC009812.1, AC009961.1, AC010205.1, AC010271.2, AC010280.1, AC010319.3, AC010327.5,
AC010487.3, AC010504.1, AC010654.1, AC010735.2, AC010761.2, AC010761.6, AC010997.5, AC011352.1, AC011352.3, AC011445.2, AC011450.1, AC011481.1, AC011815.1, AC012307.1, AC012313.9, AC012317.1, AC012358.3, AC012442.2, AC013394.1, AC015795.1, AC015802.4, AC015813.1, AC015813.4, AC015849.2, AC015912.3,
AC016405.2, AC016738.1, AC016773.1, AC019254.1, AC020765.2, AC020891.1, AC020978.4, AC021016.3, AC022146.2, AC022509.4, AC025280.1, AC025766.1, AC026191.1, AC026202.3, AC026726.1, AC026785.3, AC027237.4, AC027277.2, AC027335.1, AC027801.1, AC027801.3, AC044784.1, AC048341.2, AC051619.8, AC064807.3,
AC068724.1, AC068831.6, AC073957.1, AC074212.1, AC074286.1, AC078802.1, AC079305.1, AC080129.1, AC083801.2, AC083843.2, AC084018.1, AC087239.1, AC087749.2, AC092142.2, AC092567.1, AC092720.1, AC092944.1, AC093072.1, AC093249.2, AC093904.1, AC095057.2, AC098828.2, AC098934.4, AC100778.3, AC100791.2,
AC100872.2, AC103724.3, AC104461.1, AC104532.2, AC104640.1, AC104662.2, AC105137.2, AC105219.2, AC105935.1, AC106028.2, AC106791.2, AC106874.1, AC108002.1, AC108751.4, AC110769.2, AC111149.2, AC112907.3, AC114489.1, AC114956.1, AC116025.2, AC116667.1, AC121761.2, AC121764.1, AC123595.2, AC124067.4,
AC124069.1, AC125494.1, AC125603.1, AC126696.1, AC133550.3, AC133552.5, AC135048.3, AC135178.4, AC138512.1, AC139530.1, AC144450.1, AC145285.3, AC211433.2, AC233992.3, AC242426.2, AC242426.3, AC245014.3, AC246787.2, ACAA1, ACAD10, ACADSB, ACAT1, ACBD4, ACBD5, ACHE,
ACIN1, ACLY, ACO2, ACOT7, ACOX2, ACOX3, ACP2, ACSM1, ACSS3, ACTB, ACTG1P25, ACTR3, ACTR8, ACVR1, AD000671.3, ADAM2, ADAM29, ADAP2, ADAR, ADARB1, ADAT2, ADAT3, ADGRE5, ADGRF4, ADGRG1,
ADGRG6, ADGRG7, ADGRL1, ADGRV1, ADIPOQ, ADK, ADNP, ADPRHL1, ADRM1, ADSS2, AEN, AF111167.1, AF129075.2, AFF1, AFF4, AGAP1, AGAP3, AGFG1, AGK, AGK-DT, AGO2, AGR3, AHCTF1, AHCY, AHCYL1,
AHCYL2, AHNAK, AHR, AIFM1, AIMP2, AJ009632.2, AKAP1, AKAP1-DT, AKAP11, AKAP13, AKAP2, AKAP8, AKAP8L, AKAP9, AKNAD1, AKR1A1, AKT1, AKT2, AKTIP, AL021578.1, AL023693.1, AL023806.1, AL031432.3, AL031665.2, AL034428.1,
AL034548.1, AL035420.3, AL049594.1, AL049840.4, AL080317.1, AL109945.1, AL117341.1, AL118558.3, AL121761.1, AL121790.2, AL121796.1, AL132857.1, AL133297.1, AL136985.2, AL137802.2, AL137856.1, AL138760.1, AL138831.2, AL139099.4, AL139412.1, AL157400.3, AL157414.1, AL158151.3, AL158152.2, AL158847.1,
AL160291.1, AL160313.1, AL160411.1, AL161640.1, AL161756.1, AL161937.1, AL353651.1, AL353708.1, AL353708.3, AL355075.4, AL356488.2, AL357127.1, AL357673.2, AL358613.2, AL358933.1, AL359258.2, AL359878.1, AL360268.2, AL365436.2, AL390294.1, AL392083.1, AL449266.1, AL449423.1, AL450992.1, AL451069.2,
AL512598.1, AL512625.2, AL513321.2, AL583839.1, AL589843.1, AL589990.1, AL590666.3, AL590787.1, AL590867.1, AL592430.2, AL627171.1, AL645939.4, AL691482.3, ALAS1, ALCAM, ALDH1A2, ALDH3B1, ALDH3B2, ALDH4A1, ALDH7A1, ALDOA, ALG10, ALG10B, ALG13, ALG14,
ALG3, ALG5, ALKBH2, ALMS1, ALPK1, ALS2, AMBRA1, AMD1, AMN1, AMN1-AS1, AMZ2, AMZ2P1, ANAPC13, ANAPC4, ANAPC5, ANK3, ANKMY1, ANKRD1, ANKRD11, ANKRD12, ANKRD13A, ANKRD17, ANKRD17-DT, ANKRD2, ANKRD22,
ANKRD24, ANKRD40, ANKRD40CL, ANKRD46, ANKRD49, ANKRD54, ANKUB1, ANO10, ANO8, ANP32E, ANXA2, ANXA4, ANXA9, AOPEP, AOX1, AP000769.2, AP000894.4, AP001160.3, AP001363.2, AP001432.1, AP001437.1, AP003064.1, AP003068.1, AP003419.2, AP003419.3,
AP005120.1, AP1AR, AP1G1, AP1G2, AP1M2, AP2B1, AP2S1, AP3B1, AP3B2, AP3M2, AP3S1, AP3S2, AP4B1, AP4E1, AP4M1, AP5M1, APBB2, APC, APH1A, API5, APOD, APOLD1, APOOL, APPBP2, APTX,
AQP5, AQP5-AS1, AQR, ARAP1, ARB2A, AREG, ARFGAP3, ARG2, ARHGAP1, ARHGAP10, ARHGAP11A, ARHGAP21, ARHGAP24, ARHGAP31-AS1, ARHGAP32, ARHGDIB, ARHGEF1, ARHGEF12, ARHGEF17, ARHGEF19, ARHGEF37, ARID1A, ARID1B, ARID2, ARID3B,
ARID5B, ARIH1, ARIH2, ARL13B, ARL14EP, ARL14EPL, ARL14EPP1, ARL15, ARL4A, ARL6IP1, ARL6IP5, ARL8B, ARLN, ARMC1, ARMC7, ARMCX1, ARMCX5, ARMCX5-GPRASP2, ARMH3, ARNT, ARPC1A, ARPC1B, ARPC2, ARPC3, ARPC5,
ARPC5L, ARPP19, ARRB2, ARRDC1, ARRDC3, ARRDC4, ARSD, ART4, ARV1, ASB6, ASB8, ASCC2, ASF1A, ASPH, ASPHD1, ASXL1, ASXL2, ATAD2, ATAD5, ATAT1, ATF3, ATF6, ATF6-DT, ATF7IP, ATF7IP2,
ATG101, ATG12, ATG14, ATG16L1, ATG16L2, ATG4C, ATG5, ATG7, ATIC, ATL2, ATM, ATP13A1, ATP13A4, ATP1B1, ATP2A2, ATP2B1, ATP2B4, ATP5MC2, ATP5MC3, ATP5MF, ATP5MF-PTCD1, ATP5MJ, ATP5MK, ATP5PB, ATP5PF,
ATP6V0A4, ATP6V0CP3, ATP6V1B1, ATP6V1G1, ATP7A, ATP8B1, ATP8B1-AS1, ATP8B2, ATR, ATXN1L, ATXN2L, ATXN3, ATXN7, ATXN7L1, AURKA, AURKAIP1, AVPI1, B3GALNT1, B3GAT3, B3GNT2, B4GAT1, B4GAT1-DT, BAG4, BAG6, BAIAP2,
BANF1, BANK1, BATF, BAZ1A-AS1, BAZ1B, BAZ2A, BAZ2B, BBC3, BBIP1, BBLN, BBS1, BCAN-AS2, BCAR3, BCKDHB, BCL10, BCL11B, BCL2L11, BCL2L13, BCL2L2, BCL2L2-PABPN1, BCL3, BCL7B, BCL9L, BCORL1, BDH1,
BDKRB1, BDKRB2, BDNF-AS, BEGAIN, BEND6, BET1, BFAR, BFSP1, BFSP2-AS1, BHLHE40, BICDL1, BICRA, BICRA-AS2, BICRAL, BIRC3, BIRC6, BKGD, BLOC1S5, BLOC1S5-TXNDC5, BLTP2, BMERB1, BMF, BMP1, BMP4, BMPR1B,
BMS1, BMS1P1, BMS1P4, BMS1P4-AGAP5, BNIP1, BNIPL, BOD1L1, BOLA1, BORCS5, BORCS8, BPTF, BRAP, BRCA1, BRD2, BRD3OS, BRI3, BRI3BP, BRINP2, BRIP1, BRIX1, BRME1, BRMS1, BRMS1L, BRWD1, BRWD3,
BSG, BTAF1, BTBD10, BTC, BTG1, BTK, BX284668.6, BYSL, BZW1, C11orf52, C11orf65, C11orf68, C11orf98, C12orf57, C12orf76, C14orf93, C15orf40, C17orf75, C18orf32, C18orf54, C19orf47, C19orf48P, C19orf53, C1GALT1, C1GALT1C1,
C1orf105, C1orf116, C1orf159, C1orf21, C1orf52, C1orf74, C1QTNF6, C2CD5, C2orf68, C3orf38, C4orf33, C4orf36, C4orf46, C5AR1, C5AR2, C5orf34, C6orf141, C6orf52, C6orf62, C6orf89, C7orf25, C8G, C8orf76, C9orf43, C9orf72,
C9orf85, CA11, CA12, CA13, CA2, CAAP1, CAB39L, CABLES1, CABLES2, CACNA2D4, CACNB3, CACUL1, CACYBP, CADPS2, CALB1, CALHM3, CALHM5, CALM1, CALM2, CALR, CAMK2D, CAMP, CAND1, CANT1, CAP2,
CAPN1, CAPN13, CAPN8, CAPN9, CAPNS1, CAPS, CAPS2, CAPZA2, CARD14, CARD19, CARD8, CARD8-AS1, CARS2, CASC11, CASKIN2, CASP7, CASP8, CASP9, CASTOR3P, CASZ1, CATSPERG, CBFA2T2, CBLB, CBR1, CBR3-AS1,
CCAR2, CCDC106, CCDC121, CCDC122, CCDC137, CCDC14, CCDC159, CCDC171, CCDC175, CCDC183, CCDC191, CCDC192, CCDC57, CCDC59, CCDC6, CCDC71L, CCDC82, CCDC83, CCDC85C, CCDC86, CCDC86P2, CCDC9, CCDC90B, CCN1, CCN2,
CCN5, CCNC, CCND1, CCND3, CCNDBP1, CCNI, CCNL1, CCNL2, CCNO, CCNO-DT, CCNP, CCNT1, CCNT2, CCP110, CCR3, CCT3, CCT4, CCT7, CCT8, CCZ1B, CCZ1P1, CD22, CD274, CD2AP, CD37,
CD55, CD59, CD81, CD8A, CDAN1, CDC123, CDC16, CDC20, CDC20-DT, CDC27, CDC34, CDC37L1, CDC37L1-DT, CDC42, CDC42EP1, CDC42EP4, CDC50B, CDC5L, CDCA2, CDCA4, CDCA5, CDH26, CDIP1, CDIPT, CDIPTOSP,
CDK1, CDK11A, CDK12, CDK20, CDK5RAP1, CDK5RAP2, CDK5RAP3, CDKL3, CDKN1A, CDKN2A, CDKN2B-AS1, CDKN2C, CDKN2D, CDS1, CDSN, CEACAM16-AS1, CEACAM19, CEBPB-AS1, CEBPZ, CEBPZOS, CELF1, CELF3, CELSR1, CELSR2, CELSR3,
CEMIP2, CEMP1, CENPC, CENPE, CENPK, CENPQ, CENPU, CENPW, CEP120, CEP15, CEP162, CEP170B, CEP295, CEP350, CEP57L1, CEP63, CEP70, CEP89, CERS4, CETN2, CFAP20, CFAP298, CFAP298-TCP10L, CFAP418, CFAP45,
CFAP65-AS1, CFDP1, CFL1, CFLAR, CGGBP1, CGRRF1, CHAD, CHCHD2, CHD2, CHD3, CHD8, CHEK1, CHERP, CHFR, CHILL1, CHLSN, CHMP1B, CHMP2A, CHMP2B, CHMP4A, CHN1, CHPF, CHPT1, CHRAC1, CHST12,
CHTF18, CHURC1, CHURC1-FNTB, CIC, CIDECP1, CILK1, CIMIP5, CIP2A, CISD1, CIT, CITED2, CIZ1, CKAP2, CKAP2-DT, CKAP2L, CKAP5, CKB, CKS2, CLASP1, CLCC1, CLCF1, CLCN3, CLCN4, CLCN6, CLDN12,
CLDN4, CLDN6, CLHC1, CLIC3, CLIP1, CLIP4, CLN6, CLNK, CLNS1A, CLP1, CLPTM1, CLTA, CLUH, CMTR1, CNBD2, CNEP1R1, CNIH4, CNKSR3, CNNM2, CNNM4, CNTNAP2, CNTRL, COA1, COA4, COA6,
COA6-AS1, COASY, COBLL1, COG3, COG8, COIL, COL12A1, COL18A1, COLGALT1, COMMD1, COMMD2, COMMD4, COMMD5, COMMD9, COMT, COMTD1, COPA, COPS2, COPS4, COPS7A, COPS7B, COPS8, COPS8-DT, COQ2, COQ3,
COQ6, COQ8B, CORO2A, COX16, COX20, COX7A2, COX8A, CP, CPNE8, CPOX, CPPED1, CPS1, CPSF1, CPSF3, CPSF4, CPT1A, CPT2, CRACDL, CRBN, CREB1, CREB3L4, CREBZF, CRHR1, CRIP2, CRKL,
CRLS1, CROCCP2, CRTC2, CRYBG1, CRYBG2, CRYGEP, CRYZ, CS, CSAD, CSDE1, CSKMT, CSNK1A1, CSRNP2, CSTF1, CSTF3, CSTF3-DT, CT62, CTB-30L5.1, CTDSP1, CTNNB1, CTNNBL1, CTNND2, CTNS, CTSA, CTSB,
CTSD, CTSF, CTSH, CUEDC1, CUEDC2, CUL2, CUL3, CUL4B, CUL7, CUTALP, CUX1, CWC27, CWF19L1, CYB561D1, CYB5B, CYB5R4, CYCS, CYP19A1, CYP20A1, CYP2R1, CYP3A43, CYP4B1, CYP4F3, CYP4F8, CYREN,
CYSRT1, DAAM1, DAB1, DAB2IP, DAGLB, DALRD3, DAND5, DAPK3, DARS1, DAZAP1, DBF4, DBNDD1, DBNL, DBP, DCAF13, DCAF16, DCAKD, DCDC1, DCDC2, DCDC2B, DCLRE1B, DCP1A, DCP1B, DCPH1, DCTN1,
DCTN5, DCTN6, DCTN6-DT, DCTPP1, DDAH2, DDB1, DDB2, DDIAS, DDIT4, DDX1, DDX10, DDX18, DDX19A, DDX19A-DT, DDX27, DDX39A, DDX41, DDX46, DDX47, DDX5, DDX59, DECR1, DEDD, DEF6, DEGS2,
DELE1, DEMA1, DENND1B, DENND3, DENND3-AS1, DENND4A, DENND4B, DEPP1, DERL2, DET1, DFFA, DGAT1, DGAT2, DGKA, DGLUCY, DGUOK, DHCR7, DHCR7-DT, DHDDS, DHFR2, DHH-AS1, DHODH, DHPS, DHRS12, DHRS4-AS1,
DHTKD1, DHX16, DHX33, DHX40, DHX57, DHX8, DIAPH1, DIAPH3, DICER1, DICER1-AS1, DIPK2A, DIS3, DIS3L2, DIXDC1, DKFZP434A062, DKK1, DKKL1, DLC1, DLG2, DLG5, DLGAP4, DLST, DLX4, DLX5, DMAC2,
DMAC2L, DMAP1, DMPK, DMRT2, DNAAF1, DNAAF10, DNAAF11, DNAAF5, DNAAF6, DNAH11, DNAH2, DNAH3, DNAH7, DNAI1, DNAI4, DNAJA4, DNAJB1, DNAJB12, DNAJC11, DNAJC14, DNAJC16, DNAJC17, DNAJC19, DNAJC2, DNAJC22,
DNAJC24, DNAJC25, DNAJC25-GNG10, DNAJC27, DNAJC27-AS1, DNAJC5B, DNASE1, DNASE1L2, DNASE2, DNLZ, DNM1L, DNMBP, DNMT1, DNPEP, DNTTIP2, DOCK11, DOCK4, DOK7, DOP1A, DOP1B, DPAGT1, DPF2, DPH1, DPM2, DPP3,
DPP8, DPP9, DPY19L4, DPY30, DR1, DRAP1, DRG2, DSCAM-AS1, DST, DSTN, DSTYK, DTD1, DTL, DTNA, DUS2, DUSP1, DUSP16, DUSP23, DUSP6, DUSP8, DVL2, DYNC2I1, DYNC2I2, DYNLL2, DYNLL2-DT,
DYNLRB2, DYNLT2, DYNLT3, DYRK1A, DYSF, DZANK1, DZIP3, E2F2, E2F3, E2F4, E2F6, E2F8, EAF1, EBAG9, EBLN3P, EBPL, ECE1, ECE2, ECH1, ECHDC1, ECI1, EDEM1, EEF1A1P23, EEF1AKMT3, EEF1E1,
EEFSEC, EFCAB11, EFCAB14, EFCAB7, EFHC1, EFHD1, EFNA3, EGILA, EHBP1, EHD1, EHD2, EHD4, EHMT1, EID2, EIF1AD, EIF1B, EIF2AK2, EIF2AK4, EIF2B1, EIF2B3, EIF2B4, EIF2B5, EIF2D, EIF2S3, EIF3B,
EIF3E, EIF3F, EIF3G, EIF3I, EIF3M, EIF4A1, EIF4A2, EIF4A3, EIF4EBP3, EIF4G1, EIF4G2, EIF5, EIF5A2, EIPR1, ELAPOR1, ELF1, ELF2, ELF3, ELF5, ELK4, ELMOD3, ELOVL5, ELP3, EMC3, EMC6,
EMC7, EMD, EML1, EML2, EML6, ENAH, ENC1, ENO1, ENO1-AS1, ENOSF1, ENPP3, ENPP5, ENSG00000004866, ENSG00000064489, ENSG00000105793, ENSG00000115239, ENSG00000116957, ENSG00000124224, ENSG00000124593, ENSG00000125514, ENSG00000125695, ENSG00000130703, ENSG00000132204, ENSG00000139323, ENSG00000144455,
ENSG00000154874, ENSG00000163156, ENSG00000166272, ENSG00000168852, ENSG00000170919, ENSG00000176700, ENSG00000177337, ENSG00000178636, ENSG00000179082, ENSG00000180385, ENSG00000181222, ENSG00000184220, ENSG00000185168, ENSG00000186184, ENSG00000186301, ENSG00000186448, ENSG00000186854, ENSG00000187172, ENSG00000188002, ENSG00000188185, ENSG00000196295, ENSG00000196605, ENSG00000197099, ENSG00000197536, ENSG00000198106,
ENSG00000198948, ENSG00000200084, ENSG00000202360, ENSG00000203441, ENSG00000203804, ENSG00000204055, ENSG00000205579, ENSG00000205622, ENSG00000206828, ENSG00000212978, ENSG00000213204, ENSG00000213297, ENSG00000213888, ENSG00000213904, ENSG00000214289, ENSG00000214900, ENSG00000215154, ENSG00000215464, ENSG00000215790, ENSG00000215878, ENSG00000218976, ENSG00000219993, ENSG00000223396, ENSG00000223398, ENSG00000223635,
ENSG00000223653, ENSG00000223725, ENSG00000223745, ENSG00000223797, ENSG00000224032, ENSG00000224043, ENSG00000224086, ENSG00000224157, ENSG00000224358, ENSG00000224441, ENSG00000224467, ENSG00000224614, ENSG00000224897, ENSG00000225442, ENSG00000225511, ENSG00000225642, ENSG00000225760, ENSG00000225813, ENSG00000225969, ENSG00000226200, ENSG00000226819, ENSG00000226853, ENSG00000226965, ENSG00000227110, ENSG00000227486,
ENSG00000227540, ENSG00000227589, ENSG00000227671, ENSG00000227702, ENSG00000227775, ENSG00000227910, ENSG00000228044, ENSG00000228065, ENSG00000228098, ENSG00000228236, ENSG00000228242, ENSG00000228274, ENSG00000228288, ENSG00000228293, ENSG00000228350, ENSG00000228393, ENSG00000228450, ENSG00000228481, ENSG00000228700, ENSG00000228782, ENSG00000228903, ENSG00000228917, ENSG00000228918, ENSG00000229388, ENSG00000229473,
ENSG00000229625, ENSG00000229666, ENSG00000229989, ENSG00000230022, ENSG00000230118, ENSG00000230124, ENSG00000230198, ENSG00000230530, ENSG00000230710, ENSG00000230955, ENSG00000231154, ENSG00000231170, ENSG00000231294, ENSG00000231304, ENSG00000231468, ENSG00000231770, ENSG00000231802, ENSG00000231856, ENSG00000232212, ENSG00000232238, ENSG00000232874, ENSG00000233396, ENSG00000233509, ENSG00000233780, ENSG00000233797,
ENSG00000233806, ENSG00000234076, ENSG00000234261, ENSG00000234494, ENSG00000234678, ENSG00000234685, ENSG00000234690, ENSG00000235021, ENSG00000235083, ENSG00000235084, ENSG00000235354, ENSG00000235685, ENSG00000236269, ENSG00000236318, ENSG00000236347, ENSG00000236514, ENSG00000236527, ENSG00000236555, ENSG00000236583, ENSG00000236591, ENSG00000236617, ENSG00000237126, ENSG00000237301, ENSG00000237637, ENSG00000237854,
ENSG00000238287, ENSG00000239523, ENSG00000239969, ENSG00000240216, ENSG00000240790, ENSG00000241143, ENSG00000241146, ENSG00000242136, ENSG00000242911, ENSG00000244541, ENSG00000244573, ENSG00000244619, ENSG00000244879, ENSG00000245322, ENSG00000245694, ENSG00000245750, ENSG00000245904, ENSG00000245910, ENSG00000245958, ENSG00000246560, ENSG00000247199, ENSG00000248503, ENSG00000248740, ENSG00000248884, ENSG00000248903,
ENSG00000248925, ENSG00000249085, ENSG00000249540, ENSG00000249572, ENSG00000249590, ENSG00000250256, ENSG00000250299, ENSG00000250599, ENSG00000251131, ENSG00000251151, ENSG00000251161, ENSG00000251298, ENSG00000251535, ENSG00000253455, ENSG00000253549, ENSG00000253582, ENSG00000253603, ENSG00000253695, ENSG00000253852, ENSG00000253959, ENSG00000254286, ENSG00000254333, ENSG00000254692, ENSG00000254732, ENSG00000254892,
ENSG00000254929, ENSG00000254973, ENSG00000255073, ENSG00000255104, ENSG00000255198, ENSG00000255234, ENSG00000255254, ENSG00000255292, ENSG00000255427, ENSG00000255432, ENSG00000255439, ENSG00000255508, ENSG00000255513, ENSG00000255517, ENSG00000255568, ENSG00000255606, ENSG00000256028, ENSG00000256044, ENSG00000256100, ENSG00000256206, ENSG00000256514, ENSG00000256861, ENSG00000256904, ENSG00000256966, ENSG00000257155,
ENSG00000257303, ENSG00000257512, ENSG00000257800, ENSG00000257878, ENSG00000257921, ENSG00000258101, ENSG00000258104, ENSG00000258230, ENSG00000258290, ENSG00000258465, ENSG00000258665, ENSG00000258674, ENSG00000258691, ENSG00000258754, ENSG00000258790, ENSG00000258924, ENSG00000258957, ENSG00000258999, ENSG00000259023, ENSG00000259053, ENSG00000259060, ENSG00000259088, ENSG00000259155, ENSG00000259215, ENSG00000259242,
ENSG00000259251, ENSG00000259275, ENSG00000259349, ENSG00000259441, ENSG00000259467, ENSG00000259522, ENSG00000259562, ENSG00000259579, ENSG00000259702, ENSG00000259712, ENSG00000259867, ENSG00000259943, ENSG00000260156, ENSG00000260233, ENSG00000260239, ENSG00000260274, ENSG00000260342, ENSG00000260352, ENSG00000260430, ENSG00000260443, ENSG00000260526, ENSG00000260608, ENSG00000260669, ENSG00000260778, ENSG00000260803,
ENSG00000260899, ENSG00000260927, ENSG00000261067, ENSG00000261071, ENSG00000261242, ENSG00000261423, ENSG00000261459, ENSG00000261595, ENSG00000261717, ENSG00000261759, ENSG00000261884, ENSG00000261886, ENSG00000262099, ENSG00000262481, ENSG00000262560, ENSG00000262633, ENSG00000262660, ENSG00000262728, ENSG00000262879, ENSG00000262962, ENSG00000263293, ENSG00000263809, ENSG00000263884, ENSG00000263934, ENSG00000264488,
ENSG00000264538, ENSG00000264772, ENSG00000265342, ENSG00000265818, ENSG00000266304, ENSG00000266527, ENSG00000267001, ENSG00000267047, ENSG00000267140, ENSG00000267174, ENSG00000267179, ENSG00000267265, ENSG00000267280, ENSG00000267332, ENSG00000267360, ENSG00000267395, ENSG00000267446, ENSG00000267532, ENSG00000267552, ENSG00000267598, ENSG00000267827, ENSG00000268133, ENSG00000268510, ENSG00000268744, ENSG00000268790,
ENSG00000268858, ENSG00000269014, ENSG00000269026, ENSG00000269516, ENSG00000269921, ENSG00000270136, ENSG00000270255, ENSG00000270761, ENSG00000270775, ENSG00000271040, ENSG00000271119, ENSG00000271361, ENSG00000271741, ENSG00000271991, ENSG00000272162, ENSG00000272250, ENSG00000272273, ENSG00000272524, ENSG00000272556, ENSG00000272617, ENSG00000272663, ENSG00000272677, ENSG00000272721, ENSG00000272888, ENSG00000272894,
ENSG00000272967, ENSG00000273004, ENSG00000273015, ENSG00000273049, ENSG00000273062, ENSG00000273084, ENSG00000273269, ENSG00000273299, ENSG00000273331, ENSG00000273432, ENSG00000273654, ENSG00000273674, ENSG00000274430, ENSG00000274605, ENSG00000274732, ENSG00000274760, ENSG00000275198, ENSG00000276418, ENSG00000276576, ENSG00000276784, ENSG00000276991, ENSG00000277108, ENSG00000277112, ENSG00000277511, ENSG00000277782,
ENSG00000277830, ENSG00000278013, ENSG00000278050, ENSG00000278144, ENSG00000278952, ENSG00000279025, ENSG00000279029, ENSG00000279140, ENSG00000279259, ENSG00000279362, ENSG00000279378, ENSG00000279407, ENSG00000279450, ENSG00000279591, ENSG00000279602, ENSG00000279605, ENSG00000279742, ENSG00000279865, ENSG00000279901, ENSG00000279939, ENSG00000280073, ENSG00000280104, ENSG00000280129, ENSG00000280139, ENSG00000280186,
ENSG00000280217, ENSG00000280277, ENSG00000280303, ENSG00000280311, ENSG00000280331, ENSG00000280365, ENSG00000280426, ENSG00000280440, ENSG00000280453, ENSG00000280671, ENSG00000280893, ENSG00000280987, ENSG00000281010, ENSG00000281039, ENSG00000281311, ENSG00000281348, ENSG00000281501, ENSG00000281676, ENSG00000282996, ENSG00000283000, ENSG00000283234, ENSG00000283299, ENSG00000283321, ENSG00000283352, ENSG00000283549,
ENTPD3-AS1, EPB41L2, EPB41L4B, EPB41L5, EPCAM, EPCIP-AS1, EPHA1, EPHA4, EPHB4, EPIC1, EPM2A-DT, EPM2AIP1, EPN1, EPN2, EPN3, EPOR, EPRS1, EPS15, EPS15-AS1, EPS8, EPS8L1, ERBB2, ERBB3, ERBIN, ERC1,
ERCC1, ERCC5, ERCC6L2, ERCC6L2-AS1, ERGIC1, ERGIC2, ERI2, ERLEC1, ERLIN2, ERLN, ERMARD, ERP27, ESCO1, ESF1, ESR1, ESR2, ESRP1, ESRP2, ESYT1, ESYT3, ETAA1, ETF1, ETFA, ETFBKMT, ETFDH,
ETV1, ETV6, EVL, EVPL, EVPLL, EXD2, EXD3, EXO5, EXOC3L4, EXOC5, EXOG, EXOSC3, EXOSC6, EXOSC8, EXOSC9, EXPH5, FAAH2, FAAP20, FAAP24, FABP5P3, FADS1, FAF1, FAHD1, FAM114A2, FAM117A,
FAM117B, FAM133B, FAM135A, FAM13A, FAM151B-DT, FAM156A, FAM162A, FAM171B, FAM174B, FAM178B, FAM204A, FAM217B, FAM21EP, FAM220A, FAM228B, FAM234B, FAM3A, FAM3C, FAM43A, FAM47E, FAM50B, FAM86B3P, FAM86C2P, FAM8A1, FAN1,
FANCD2, FANCL, FASTKD3, FASTKD4, FASTKD5, FAU, FBXL12, FBXL17, FBXL5, FBXL8, FBXO16, FBXO22, FBXO24, FBXO27, FBXO28, FBXO30, FBXO31, FBXO32, FBXO34, FBXO34-AS1, FBXO36, FBXO38, FBXW5, FBXW7, FCHSD1,
FDFT1, FEM1B, FEM1C, FER, FER1L4, FEZ2, FHIP1A, FHIP1A-DT, FHL1P1, FILIP1L, FIRRE, FIRRM, FKBP14, FKBP2, FKBP4, FKBP9, FKBPL, FKTN, FKTN-AS1, FLAD1, FLJ33534, FLNA, FLOT1, FLRT3, FLT3LG,
FMN1, FMO4, FMO9P, FNDC11, FNDC3B, FNIP2, FNTA, FOSL1, FOXA1, FOXJ3, FOXK2, FOXN2, FOXN3, FPR1, FRA10AC1, FRAT1, FREM2, FRG1, FRG1-DT, FRG1BP, FRG1HP, FRMD4B, FRMD6, FRRS1, FRS2,
FRS3, FRY, FSIP1, FSTL5, FUCA2, FUNDC2, FURIN, FUT8, FUZ, FXR1, FXYD6-AS1, FZD1, FZD2, FZD6, G2E3, G3BP1, G3BP2, GABARAP, GABPA, GALK2, GALNS, GALNT10, GAN, GANAB, GART,
GAS2L1, GASK1B-AS1, GATA3, GATA3-AS1, GATAD1, GATAD2A, GATAD2B, GATB, GATC, GBA1, GCC2, GCDH, GCLC, GCNT2, GDF15, GDF9, GEMIN2, GEMIN6, GET1, GFI1B, GFM1, GFM2, GFPT2, GFRA1, GGA1,
GGCX, GHDC, GHITM, GIGYF2, GIN1, GINS1, GINS3, GIPC1, GIRGL, GJB3, GKAP1, GLA, GLB1L, GLCCI1, GLCE, GLIPR1L1, GLMN, GLOD4, GLRA3, GLRX2, GLS, GLS2, GLUD1P2, GLUD1P3, GMEB1,
GMFB, GMNC, GNAQ, GNB1, GNB1-DT, GNB2, GOLGA1, GOLGA3, GOLGA4, GOLGA7B, GOLGB1, GOLM2, GOLT1B, GON4L, GORAB, GORAB-AS1, GORASP2, GOSR1, GOSR2, GOT1, GOT1-DT, GOT2, GOT2P3, GPALPP1, GPATCH2L,
GPATCH3, GPATCH4, GPBP1, GPBP1L1, GPC1, GPC1-AS1, GPD1L, GPHN, GPI, GPN1, GPNMB, GPR107, GPR137, GPR146, GPR155, GPR37, GPR87, GPRC5A, GPRC5C, GPS2, GPX8, GRAMD1C, GRB2, GREB1, GRHL2,
GRHL2-DT, GRIPAP1, GRM2, GRSF1, GRWD1, GSDMA, GSK3B, GSK3B-DT, GSTCD, GSTO1, GSTP1, GTF2A1, GTF2A2, GTF2B, GTF2H1, GTF2H3, GTF2H4, GTF2I, GTF2IP12, GTF3C2, GTF3C2-AS2, GTF3C3, GTF3C5, GTF3C6, GTPBP2,
GTPBP3, GTPBP4, GUCD1, GUSBP1, GYS1, H1-10, H1-2, H1-3, H1-4, H1-5, H2AC10P, H2AC11, H2AC12, H2AC13, H2AC15, H2AC16, H2AC20, H2AC25, H2AC6, H2AX, H2AZ1, H2AZ2, H2AZ2-DT, H2BC10, H2BC12,
H2BC13, H2BC15, H2BC16P, H2BC18, H2BC21, H2BC4, H2BC5, H2BC6, H2BC9, H3-3B, H3C1, H3C10, H3C12, H3C13, H3C4, H4C11, H4C12, H4C16, H4C2, H4C3, H4C4, H4C5, H4C6, HACD2, HAGH,
HAL, HARS1, HARS2, HAS2, HASPIN, HAUS8, HAX1, HBP1, HCG15, HCG27, HCP5, HDAC5, HDAC7, HDDC3, HDGF, HDGFL3, HEATR1, HEBP2, HECTD2, HECTD3, HEG1, HELB, HELLS, HELQ, HELZ,
HEMK2, HERC1, HERC4, HES1, HEXIM1, HEXIM2-AS2, HEY2, HEYL, HIBADH, HIBCH, HIC1, HIF1AN, HIKESHI, HINT3, HIPK1, HIPK1-AS1, HIRA, HISLA, HIST1H3B, HIVEP1, HIVEP3, HJV, HK1, HMCN1, HMG20B,
HMGB1, HMGB1P50, HMGB2, HMGN1, HMGN3, HMGN3-AS1, HMGN5, HMGXB4, HMOX1, HMOX2, HNMT, HNRNPAB, HNRNPD, HNRNPF, HNRNPH3, HNRNPK, HNRNPL, HNRNPR, HNRNPUL1, HOMEZ, HOOK2, HOXC10, HOXC13, HPN, HPS3,
HPS5, HPSE, HRCT1, HROB, HSD17B1-AS1, HSD17B12, HSD3B7, HSF2, HSH2D, HSP90AB1, HSP90B1, HSPA1A, HSPA1L, HSPA9, HSPB1, HSPD1, HSPE1, HSPE1-MOB4, HTATSF1, HTR5A, HUS1, HUWE1, HYCC2, HYKK, IBA57,
IBA57-DT, IBTK, ICA1L, ICAM3, ID1, ID2, ID2-AS1, ID3, IDE, IDH1, IDH3A, IDH3B, IDI1, IER2, IER3, IER5, IER5L, IFITM3, IFNAR1, IFRD1, IFT122, IFT25, IFT38, IFT43, IFT56,
IGF1R, IGFBP4, IGFBP5, IGFL4, IGFLR1, IGHEP1, IGHMBP2, IGLV9-49, IGSF3, IGSF9, IKBKG, IKZF4, IKZF5, IL13RA1, IL17REL, IL1RN, IL20, IL2RB, IL4R, IL5, ILF3, ILF3-DT, IMMP2L, IMP3, ING1,
ING4, ING5, INHA, INO80, INO80B, INO80B-WBP1, INO80C, INPP4B, INTS1, INTS10, INTS12, INTS14, INTS4, INTS5, INTS6, INTS6-AS1, INTS6L, INTS6L-AS1, INTU, IP6K2, IPO11, IPO4, IQANK1, IQCH, IQCK
